# PF-06651385

Organism: Homo sapiens
Source: Probes & Drugs

Targets (5):
- SCN1A (sodium voltage-gated channel alpha subunit 1): biochemical pActivity 6.34
- SCN3A (sodium voltage-gated channel alpha subunit 3): cellular pActivity 7.66
- SCN2A (sodium voltage-gated channel alpha subunit 2): biochemical pActivity 5.56
- SCN9A (sodium voltage-gated channel alpha subunit 9): biochemical pActivity 5.29
- SCN10A (sodium voltage-gated channel alpha subunit 10): biochemical pActivity 4.82
